# heart block

Organism: Homo sapiens
Source: Harmonizome dataset HPO Gene-Disease Associations
Set type: phenotype
Association: gene-phenotype associations by mapping disease genes to disease phenotypes
Measurement: association by data aggregation

Impaired conduction of cardiac impulse occurring anywhere along the conduction pathway. (Human Phenotype Ontology, HP_0012722)

Genes (18):
AGXT CTNNA3 DMPK EMD GJA1 GJA5 GPD1L GYG1 KCNJ5 MYOZ2 POMT2 PRKAG2 PTPN11 SCN1B SCN4B SCN5A SLC25A20 TRPM4

Link: http://compbio.charite.de/hpoweb/showterm?id=HP:0012722
